Organism: Mus musculus
Source: Mouse Genome Informatics, Mammalian Phenotype annotations of single-gene genotypes

Genes whose perturbation gives this phenotype (2):
- Cux1 (cut-like homeobox 1): Cux1<tm1Mbu>/Cux1<tm1Mbu> PMID:11544187
- Shh (sonic hedgehog signaling molecule): Shh<tm1Amc>/Shh<tm1Amc> PMID:9768360

Phenotype: absent hair follicle inner root sheath
absence of the multilayered tube composed of terminally differentiated hair follicle keratinocytes that is surrounded by the outer root sheath; the layers of the inner root sheath include the companion layer, Henle's layer, Huxley's layer and the inner root sheath cuticle
Identifier: MP:0000388
Parent terms: is a abnormal hair follicle inner root sheath morphology
